Compound: TGX-221
Species: Homo sapiens
Database: Probes & Drugs

Targets (8):
- PIK3CA (phosphatidylinositol-4,5-bisphosphate 3-kinase catalytic subunit alpha): biochemical pActivity 5.24; cellular pActivity 5.5
- PIK3CG (phosphatidylinositol-4,5-bisphosphate 3-kinase catalytic subunit gamma): cellular pActivity 5.0
- PIK3R1 (phosphoinositide-3-kinase regulatory subunit 1): biochemical pActivity 6.3
- PIK3CD (phosphatidylinositol-4,5-bisphosphate 3-kinase catalytic subunit delta): biochemical pActivity 6.3
- PTK2 (protein tyrosine kinase 2): biochemical pActivity 5.6
- CLK4 (CDC like kinase 4): biochemical pActivity 5.6
- CSNK1A1 (casein kinase 1 alpha 1): biochemical pActivity 5.7
- PIK3CB (phosphatidylinositol-4,5-bisphosphate 3-kinase catalytic subunit beta): cellular pActivity 7.2
